GW591947A
Homo sapiens, Probes & Drugs

Targets (5):
- CSNK2A2 (casein kinase 2 alpha 2): inhibitor; biochemical pActivity 5.73
- FLT1 (fms related receptor tyrosine kinase 1): cellular pActivity 6.52
- FLT4 (fms related receptor tyrosine kinase 4): inhibitor; biochemical pActivity 6.82
- KDR (kinase insert domain receptor): biochemical pActivity 7.1
- NQO2 (N-ribosyldihydronicotinamide:quinone dehydrogenase 2): inhibitor; biochemical pActivity 5.76
